Organism: Mus musculus (genes given as human orthologs)
Source: Harmonizome dataset MPO Gene-Phenotype Associations
Set type: phenotype
Association: gene-phenotype associations from phenotyping studies of knockout mice
Measurement: association by various assays depending on phenotype

Genes (470):
AATF ACACA ACVR1 ADAM10 AFDN AIFM1 ALDH1A2 AMOT ANKRD11 APC APH1A APOB ARAP3 ARF4 ARHGAP1 ARHGAP35 ARID1A ARNT ATP2C1 AURKA AURKB AXIN1 B4GALT5 BECN1 BLM
BMP2 BMP5 BMPR1A BPTF BRAF BRCA1 BRCA2 BRD2 C1QBP CASP8 CCNF CDC20 CDC42 CENPA CENPU CERT1 CFL1 CHMP5 CHRD CHRNG CIAPIN1 CITED2 CNBP COL2A1 COMMD1
COPS5 COPS8 COQ7 CREBBP CSE1L CSK CSNK2B CTBP2 CTNNB1 CUBN CUL1 CUL3 CUL4B CUL7 CYCS DAB2 DAD1 DAG1 DAP3 DAXX DCLRE1B DDX11 DIAPH3 DICER1 DISP1
DLD DLG1 DNAJB6 DNAJC24 DNM1L DNMT3B DOT1L DPH3 DSP DYRK1A DZIP1 E4F1 ECSIT EFNB2 EGFR EHMT2 ELF5 ELOA ELP1 ENG ENO1 EP300 EPB41L5 EPCAM ERF
ERG ERN1 ESRRB ETS2 ETV2 EXOC4 EXT1 F2 F2R F3 FADD FAM20B FANCL FBXW7 FBXW8 FEN1 FGF3 FGF8 FGFR1 FGFR2 FGG FHOD3 FKTN FLI1 FN1
FOSL1 FOXA2 FOXB1 FOXH1 FRS2 FURIN FXN FZR1 G6PD GAB1 GADD45GIP1 GATA1 GATA4 GATA6 GATAD2A GCM1 GJB2 GJC1 GLI2 GLRX3 GPX4 GRHL2 GRHL3 GRK2 GTF2I
GTF2IRD1 HAND1 HAND2 HDAC8 HELLS HEMK2 HES1 HGF HGS HHAT HIC1 HIF1A HIRA HMGCL HNF1B HNF4A HS3ST1 HS6ST1 HSD17B12 HSD17B7 HSP90B1 HSPD1 HSPG2 HTR2B HTT
HUS1 HUWE1 ICMT IL11RA IL6ST IPMK ISL1 ITGB1 ITGB8 ITPK1 JAK2 JARID2 KAT14 KAT2A KCNH2 KCNQ1OT1 KDM6A KDM8 KDR KIF11 KIF3A KIF3B KIF5B KLF2 KRAS
KRT8 LAMA1 LATS2 LDB1 LHX1 LIAS LIG1 LIG3 LIMS1 LIN28A LMNB1 LMO2 LMO4 LPAR4 LRP2 LRP6 MAD2L1 MAD2L2 MAP2K1 MAP2K5 MAP3K7 MAPK1 MAPK7 MARK2 MAX
MB MCM9 MDM2 MDM4 MECOM MED1 MED24 MED31 MEN1 MESP1 MESP2 MEST MET METAP2 MFN1 MFN2 MGAT1 MLST8 MNT MTCH2 MTERF4 MTHFD1 MTHFD1L MTHFD2 MTOR
MYC MYCN MYH9 MYL1 NASP NBN NCOA3 NCOA6 NCOR1 NCSTN NDUFA13 NES NFATC3 NFE2L1 NKX2-5 NODAL NOG NOTCH1 NPM1 NR5A2 NR6A1 NSDHL NUMB NUP50 NUP98
NUSAP1 OPA1 OTX2 OVOL2 P4HA1 PAK2 PAK4 PALB2 PAX6 PAXIP1 PDCD10 PDGFRA PDHA1 PDIA3 PDPK1 PEX2 PHGDH PICALM PIGA PIK3C3 PIK3CA PIK3CB PIKFYVE PINX1 PIP5K1C
PISD PITX2 PKD1 PKNOX1 PLAC1 PLAG1 PLK4 PLOD3 PNPLA6 POFUT1 POLG POMT2 POU2F1 PPARG PPP1R8 PPP2CA PPP3R1 PRDM1 PRKAR1A PRMT3 PROCR PSEN1 PTEN PTH1R PTK2
PTPRB PTPRJ PXN QKI RAC1 RAD50 RAD51 RAD51C RAD54L2 RAD9B RAF1 RANGAP1 RAPGEF2 RASA1 RASIP1 RB1 RBBP6 RBL2 RBMS1 RBX1 RDH10 RECK REV3L RHBDF1 RHEB
RICTOR RNASEH1 RNASEH2B ROR2 RPL24 RPL38 RPS6KB1 RRN3 RSPO3 RTEL1 RTTN SALL4 SBDS SCN5A SCRIB SHH SIRT1 SLC25A19 SLC2A1 SLC31A1 SLC34A2 SLC39A4 SLC40A1 SLC7A7 SLC8A1
SMAD1 SMAD2 SMAD4 SMAD5 SMG1 SMO SMOC1 SNAI1 SNAP25 SNX13 SOCS3 SOS1 SP1 SP2 SPTAN1 SPTBN1 SRF SSBP3 STAT3 STK11 STXBP3 SULF2 SUPV3L1 SURF1 SUZ12
TACC3 TAL1 TASP1 TBX1 TBXT TCEA1 TCF7L1 TDG TFAP2C TFB1M TFDP1 TGFBR1 TGFBR2 TGS1 THOC1 TIAL1 TJP2 TLE3 TLN1 TMED2 TMOD1 TNNT2 TOP2B TPM1 TPT1
TRA2B TRAF4 TRAIP TRIM33 TRPM7 TSC1 TSC2 TSG101 TTBK2 TTN TXN2 TXNRD1 UBC UBP1 UBR4 UBR5 UGCG USP22 USP7 USP9X VANGL2 VCAM1 VCAN VCL VEZF1
VPS53 WASF2 WASL WNT3A WT1 XBP1 XIST XRCC1 XRCC2 YAP1 YBX1 YWHAQ YY1 ZBTB17 ZFP36L1 ZFPM1 ZFR ZFX ZMIZ1 ZNF274

Set: decreased embryo size
smaller proportions of an embryo compared to littermates or other controls (sensu Mus: up to E14, or the completion of organogenesis) (Mammalian Phenotype Ontology, MP_0001698)
Link: http://www.informatics.jax.org/searches/Phat.cgi?id=MP:0001698
